Phenotype: decreased pulse pressure
Species: Rattus norvegicus
Database: Rat Genome Database, Mammalian Phenotype annotations
Description: decrease in the difference between systolic and diastolic blood pressure
Identifier: MP:0006266
Synonyms: reduced pulse pressure
Parent terms: is a abnormal pulse pressure

Genes whose perturbation gives this phenotype (1):
- Gper1 (G protein-coupled estrogen receptor 1): PMID:30354811
